Organism: Homo sapiens
Source: Orphanet rare diseases and associated genes

Associated genes (1):
- FCGR3A (Fc gamma receptor IIIa): disease-causing germline mutation(s), PMID:23006327

Disease: Autosomal recessive primary immunodeficiency with defective spontaneous natural killer cell cytotoxicity
A rare, genetic primary immunodeficiency characterized by recurrent respiratory and skin viral infections (Epstein-Barr virus, herpes simplex virus, human papillomavirus), deficient spontaneous cytotoxicity of natural killer cells, but preserved antibody-dependent cellular cytotoxicity. No other abnormalities are present on immunologic work-up.
Identifier: ORPHA:437552
Parent terms: is a Primary immunodeficiency with predisposition to severe viral infection; is a Rare disorder potentially indicated for hematopoietic stem cell transplant
